Organism: Homo sapiens
Source: miEAA, miRWalk GO mature

microRNAs (20):
- hsa-miR-106b-5p
- hsa-miR-1229-3p
- hsa-miR-335-5p
- hsa-miR-200b-3p
- hsa-miR-98-5p
- hsa-miR-17-5p
- hsa-miR-18a-5p
- hsa-miR-484
- hsa-miR-93-5p
- hsa-miR-26b-5p
- hsa-miR-130b-3p
- hsa-miR-19b-3p
- hsa-miR-193b-3p
- hsa-miR-324-5p
- hsa-miR-192-5p
- hsa-miR-652-3p
- hsa-miR-200a-3p
- hsa-miR-26a-5p
- hsa-miR-375-3p
- hsa-miR-155-5p

microRNA set: GO0060039 pericardium development
